Organism: Danio rerio
Source: Gene Ontology annotations
Aspect: biological process
Evidence codes: IGI genetic interaction; IMP mutant phenotype

Genes annotated directly (5):
- bsx (brain specific homeobox): acts upstream of or within, IMP PMID:29945867; IMP PMID:31602413
- med12 (mediator complex subunit 12): acts upstream of or within, IMP PMID:24184636
- nr2e3 (nuclear receptor subfamily 2, group E, member 3): acts upstream of or within, IMP PMID:27317804
- sox2 (SRY-box transcription factor 2): acts upstream of or within, IMP PMID:24498133
- tbx2b (T-box transcription factor 2b): acts upstream of or within, IGI with ZFIN:ZDB-GENO-161014-12, ZFIN:ZDB-MRPHLNO-051012-1 PMID:27317804; IMP PMID:27317804

GO term: pineal gland development
The progression of the pineal gland over time from its initial formation until its mature state. The pineal gland is an endocrine gland that secretes melatonin and is involved in circadian rhythms.
Identifier: GO:0021982
Synonyms: epiphysis development
Parent terms: is a gland development; part of diencephalon development; part of endocrine system development
